Organism: Homo sapiens
Source: Human Protein Atlas

Genes (7):
- ANG (angiogenin)
- CAPRIN1 (cell cycle associated protein 1)
- CAPRIN2 (caprin family member 2)
- EIF2AK1 (eukaryotic translation initiation factor 2 alpha kinase 1)
- EIF4EBP1 (eukaryotic translation initiation factor 4E binding protein 1)
- EIF4EBP2 (eukaryotic translation initiation factor 4E binding protein 2)
- EIF4EBP3 (eukaryotic translation initiation factor 4E binding protein 3)

Gene class: Protein synthesis inhibitor
